Organism: Homo sapiens
Source: DSigDB
Evidence: text mining of abstracts

Genes named with it (177):
- ABCA1: PMID 19903866, 19959466, 23443683, 23283505, 22009140, 23316302
- ACE (angiotensin I converting enzyme): PMID 22153713, 21246225, 23354699, 24910559, 24731352, 23906404
- ACOX2: PMID 21058197, 24161910, 24161910, 23408397, 21278381, 21479269
- ACP2: PMID 22410279, 20803144, 20556375, 20359484, 24845350, 21861921
- ADIPOR1: PMID 21562756, 24324732, 24471918, 23762377, 23300647
- AGT: PMID 22707160, 24984997, 20676968, 20006383, 20200004, 21474694
- AKR1B1: PMID 19966063, 21917092, 22665497, 24055831, 22008938, 19802006
- AKT1S1 (AKT1 substrate 1): PMID 21239491, 20577146, 20388826, 21698202, 20051528, 24316235
- ALB: PMID 23442287, 21367495, 23553429, 21914560, 21904643, 22563186
- ANG (angiogenin): PMID 21474694, 22465710, 24760983, 24769129, 21666115
- APOB: PMID 22474066, 24142110, 24172309, 24072699, 24072699, 21502677
- APP: PMID 21856284, 20725872, 19083079, 22500616, 23750206, 23750206
- APPL1: PMID 22379109, 23246927, 22037462, 21236345, 22933778, 21562756
- APRT: PMID 23516591, 20506191, 21917636, 23201843, 22160257, 19748263
- ARID4B: PMID 19844702, 21538464, 25107987, 23527196, 22536489, 21169225
- ATF3: PMID 22819556, 22819556, 22665497, 22665497, 20592017, 20592017
- ATM (ATM serine/threonine kinase): PMID 23667255, 24763056, 20932476, 21365550, 23608477
- ATP1B1: PMID 23106515, 24406745, 21543480, 23852603, 24753602, 23592775
- ATP8A2: PMID 20488258, 22022551, 23852603, 21335381, 21887519, 24108764
- AURKB (aurora kinase B): PMID 22643886, 22972203, 20420823, 21592084, 23897579, 20818610
- AWAT2: PMID 24211495, 22007000, 22365843, 24052624, 24726839, 23954667
- BBS9: PMID 21435647, 22125131, 20607854, 24488274, 23480374, 23514731
- BCAT1: PMID 23308250, 25050624, 22199237, 24349566, 22226341, 24687296
- BCL2: PMID 20066663, 23996493, 21697520, 20479784, 20127709, 23082489
- CASP3: PMID 22304005, 21904247, 24211495, 24216307, 21697520, 24054220
- CBLL2: PMID 22362562, 23935490, 24298989, 23909487, 20592017
- CD4: PMID 23213313, 21737139, 19944437, 20688398, 20022113
- CDH2: PMID 19495959, 22465710, 22465710, 20164153, 22006429
- CFB: PMID 22526637, 22567899, 24699330, 24630616, 22847388, 23479761
- COX8C: PMID 20086039, 23201843, 22998527, 24471918, 23641669
- CPQ: PMID 21104085, 23740921, 20557572, 23218497, 21861921, 23241672
- CRTC1: PMID 22749528, 22525334, 20940047, 22424774, 23935103, 24316235
- CSN2: PMID 21296933, 22020816, 22351629, 23043721, 22289570, 21045172
- CTRL: PMID 24312309, 20725872, 19083079, 21123282, 20844186, 21795435
- CYCS (cytochrome c, somatic): PMID 24164306, 23110300, 22906710, 24706131, 23812674, 24034856
- CYGB: PMID 24659179, 24743800, 23354713, 23821647, 23325047, 20235118
- CYP2B6: PMID 24659179, 24743800, 23354713, 23821647, 19800002, 23479731
- CYP2C8: PMID 24453031, 24453031, 20194533, 20194533, 20108032, 23821647
- CYREN: PMID 20943236, 20855850, 21514610, 21501661, 23589815
- DCN: PMID 21533889, 24272803, 22365843, 21659473, 21792394, 22895361
- DDR2: PMID 20719741, 19833890, 21719534, 21919867, 21670993, 22236206
- DECR1: PMID 24532075, 23053085, 24220759, 23661083, 23130549, 20736162
- DHFR: PMID 23922895, 22319049, 22354780, 20824095, 24551237, 21698202
- DIANPH: PMID 20200004, 20711718, 21573905, 23113206, 22594926
- EEF2: PMID 24192287, 19882215, 20187284, 23201843, 22442136, 22391631
- EGF: PMID 21917092, 22037462, 20837704, 24086156, 22818892, 24554716
- EGFR: PMID 22037462, 21717480, 20837704, 24709893, 22818892, 24554716
- EIF2AK4: PMID 22319049, 23216249, 22302880, 23129244, 22079119, 21282364
- EIF4A1: PMID 20962152, 20962152, 20534881, 20534881, 19952868, 23283505
- EIF4EBP1: PMID 19903866, 20473536, 21103335, 22357161, 21321085, 21045172
- EMCN (endomucin): PMID 20460659, 21078137, 24295366, 24295366, 22140034, 21364825
- EPHB2: PMID 20427710, 25013376, 21765038, 24553827, 21666115
- ERBB2: PMID 21078137, 24295366, 24295366, 20603155, 22543616, 19800002
- ERVW-1: PMID 23902923, 23902923, 22658900, 20231447, 22036671, 24614505
- ESR1: PMID 20144545, 20207825, 21771784, 23973438, 19800002
- F3: PMID 24154852, 20005198, 21746772, 21365550, 20711621, 20601273
- F9 (coagulation factor IX): PMID 21695046, 22612268, 21786745, 24130791, 20414794, 23988198
- FBXO32: PMID 20082419, 24418875, 22985970, 23757407, 22745686, 23835954
- FN1: PMID 21421073, 21765038, 23362312, 23755099, 20164153
- FOXO1 (forkhead box O1): PMID 23640273, 23529682, 20018851, 22870349, 20007517, 19940161
- FOXO3: PMID 21904247, 23640273, 24416379, 24086538, 20018851, 23438435
- FOXP3: PMID 20684994, 21737139, 21272943, 20688398, 23838469
- FXN: PMID 22131429, 23141066, 23141066, 21585338, 22496551
- G6PC1: PMID 22724169, 22724169, 21106925, 21106925, 22549094, 24684822
- GCG: PMID 23984046, 22585905, 24331525, 22432727, 22707151, 22747908
- GCK (glucokinase): PMID 20976627, 22354780, 21196241, 22898570, 20405025, 20405025
- GGH (gamma-glutamyl hydrolase): PMID 24315684, 24315684, 22707151, 23436526, 24225595, 21293890
- GGT2P: PMID 23028489, 20854125, 22848705, 19950230, 24104463, 25031572
- GINS1: PMID 22567899, 19833890, 24502766, 22238549, 22822451, 21106925
- GLUD1: PMID 23661083, 21858044, 22583614, 20582794, 19858196, 20670938
- GPX1 (glutathione peroxidase 1): PMID 21163569, 22593803, 22593803, 21380499, 23053545, 22549094
- GRID1: PMID 23652837, 23253615, 22583614, 21130127, 24515454, 22759688
- HADHA (hydroxyacyl-CoA dehydrogenase trifunctional multienzyme complex subunit alpha): PMID 23142318, 23652837, 21130127, 20670938, 20923481, 20923481
- HBB (hemoglobin subunit beta): PMID 23094635, 23741194, 23368878, 22791294, 23350769, 24362023
- HDAC2: PMID 23471982, 23209570, 20185820, 20185820, 23975430
- HEBP1: PMID 21216970, 21812759, 20194533, 22748805, 23395854
- HMGCL: PMID 19597963, 20532825, 23705938, 23861731, 19932602, 19932602
- HPD: PMID 20363227, 23868296, 22825779, 20126275, 23769527, 23383123
- HSD11B1: PMID 23312076, 22136882, 22474066, 24950002, 21741463, 21840419
- HTT: PMID 22046120, 21919867, 23632081, 19948720, 23776432, 22309909
- IGF1: PMID 23724889, 23832866, 22037013, 20196890, 22442749
- IGFBP1: PMID 21914669, 20383228, 20207825, 23783244, 20857835, 23529682
- IL6: PMID 23324083, 21148033, 20561590, 23783244, 22136806, 19921094
- ING1: PMID 20819118, 21562756, 23793716, 24763056, 24324732, 24780611
- INS: PMID 22620702, 22362708, 24144232, 24401193, 23077195, 23315869
- INSR: PMID 22992069, 19913855, 23404947, 20347902, 22173225, 23929734
- IRF6: PMID 22132326, 22128186, 19922798, 21430245, 24856303, 24420921
- IRS4: PMID 23404947, 20388826, 21731668, 22442749, 19940100, 23733669
- ISYNA1: PMID 21146639, 23129244, 20388826, 21293034, 21293034, 21293034
- IVD: PMID 20139592, 21040472, 21207059, 22960500, 21430231, 23474214
- KAT5: PMID 23613035, 21104436, 22307303, 20156521, 20156521
- KCNJ3: PMID 21904431, 20332361, 20852181, 24014241, 23104556, 22736308
- KRIT1: PMID 21408167, 24597855, 21708017, 22989873, 22265637, 21508217
- LARS1: PMID 22525334, 22424946, 24710704, 24710704, 22424774, 21819941
- LAT2: PMID 19890975, 23804198, 20666865, 22850614, 22850614, 23270998
- LDHA: PMID 21609286, 20634736, 22549094, 23300647, 20203358
- LEP: PMID 21263121, 24302741, 23211060, 22843139, 23894080, 24292948
- LEPR (leptin receptor): PMID 21263121, 24302741, 23211060, 20151325, 20151325, 24670082
- LNPEP: PMID 22806857, 20557572, 23218497, 23094334, 21408167, 20143229
- LRRK2: PMID 23219325, 22567899, 22441017, 23019516, 23916833, 20483355
- LUM: PMID 20699360, 24272803, 21421073, 22365843, 24558602, 22895361
- MAP1LC3A: PMID 24191030, 21620860, 23084640, 22761435, 23839523, 24438646
- MAPK3: PMID 20228835, 20558733, 20064280, 23667255, 21459138, 21097843
- MCCC2: PMID 22642865, 20555365, 22030835, 22211474, 21071250
- MMP2: PMID 21380971, 20038548, 22465710, 21666115, 19797132
- MMP9: PMID 22009750, 22009750, 24481121, 24481121, 20392257, 21293890
- MMVP1 (myxomatous mitral valve prolapse 1): PMID 21558552, 23204520, 22443683, 21206058, 21558554, 23935103
- MPO: PMID 20008535, 24513093, 23480794, 22308037, 21850687, 22355012
- MPP2: PMID 24715028, 21874357, 22847388, 24064341, 20965146
- MRPL23: PMID 20442495, 21838679, 21423457, 19595762, 24075852
- MTG1: PMID 22749528, 23019516, 20935095, 20515039, 24651161, 20332361
- MTOR: PMID 24793303, 22859389, 22056783, 21063721, 23563533, 21773813
- MYC: PMID 23106332, 19960440, 23525088, 22736142, 22736142, 22781751
- NDUFA5: PMID 20116223, 22747551, 24252463, 22185590, 24062162, 19852066
- NKX2-1: PMID 22113524, 21048841, 24142711, 24492461, 23896327, 24531984
- NLRP1: PMID 22082360, 24734946, 23278405, 22433584, 24214724
- NONO: PMID 20215443, 21411453, 19966063, 20583549, 24828532, 21044902
- NPHS1: PMID 23804545, 20496857, 21757020, 22260861, 21391500, 23594165
- NR3C1: PMID 20660302, 22832853, 21354648, 22009750, 20701225, 21190962
- NRL: PMID 22238088, 22511886, 21673114, 24691551, 21813656, 20551322
- OPTN: PMID 24123716, 22991530, 20178671, 23067224, 21848462, 22521809
- PHETA1: PMID 23510094, 21914560, 20143229, 22918625, 20215005, 24282084
- PI3: PMID 24692199, 20557293, 23857580, 21953103, 23283505, 20558053
- PIAS2: PMID 21354648, 21750716, 20701225, 22140034, 22140034, 20018851
- PINK1: PMID 22342821, 19595762, 20975909, 19726410, 24075852
- PLAU: PMID 21858082, 22082360, 22190639, 20013796, 25049453, 25049453
- PLEC: PMID 21396812, 21104085, 20359484, 23241672, 22493451, 21414242
- PLXNA3: PMID 21435647, 24011660, 20036031, 24785461, 23624785
- PNPLA3 (patatin like domain 3, 1-acylglycerol-3-phosphate O-acyltransferase): PMID 23189205, 21562756, 23793716, 22822451, 24324732, 24780611
- POLD4: PMID 21444100, 24024586, 20187284, 20439821, 24608673, 20164153
- POMC: PMID 20692277, 22787141, 22958345, 22958345, 24670082, 20347902
- PPP1R12A: PMID 21592084, 22437831, 24161910, 20418385, 20418385, 19939965
- PPP2CB (protein phosphatase 2 catalytic subunit beta): PMID 23204520, 21558554, 21835890, 23740247, 24265448
- PRDX2: PMID 21749423, 24274622, 20829230, 22831168, 21087518, 21087518
- PRRT2: PMID 22183558, 20302352, 20801633, 21835890, 23910014
- PRSS3: PMID 21284636, 22022551, 23510094, 20202937, 23094334, 20143229
- PTBP2: PMID 23246927, 22037462, 21236345, 22933778, 20133602, 20412119
- PTK2B: PMID 20819118, 24646332, 21304065, 20711845, 24806638, 23332601
- PVALB: PMID 21562819, 20601741, 22301276, 24477835, 21296891, 20713550
- REG3A: PMID 24531479, 20723691, 20806036, 20806036, 20806036, 19748263
- RHO: PMID 22238088, 19890975, 22511886, 22185814, 21673114, 21041664
- RNASEH2A: PMID 21697091, 20505831, 24587880, 22899365, 22899365, 22856882
- RPS19: PMID 22832350, 23031788, 22734070, 25058426, 25058426, 24463277
- RPS6: PMID 21791619, 22298573, 22160257, 23486913, 23438435, 21293034
- RPS6KB1: PMID 23123165, 20473536, 22787141, 21103335, 22357161, 21294052
- SERPINF2: PMID 21914560, 23094334, 24488274, 20390887, 20675441, 21602360
- SFTPB: PMID 20178338, 23147816, 23147816, 19735643, 19797132
- SGSM3: PMID 20719741, 24244496, 23404499, 23431142, 24760983
- SHBG: PMID 22304623, 23832866, 22253421, 23283305, 21185791, 21305278
- SIRT1: PMID 23922380, 20801633, 22185590, 24551237, 23430507, 22967499
- SLC1A7: PMID 21125315, 20852181, 24014241, 24052624, 24531984
- SLC25A20: PMID 24016692, 23554128, 23443683, 20577146, 22512090, 23641669
- SLC2A4 (solute carrier family 2 member 4): PMID 23874650, 23561181, 23700164, 21418519, 21802492
- SLC43A2: PMID 20421131, 23827520, 22451437, 22992726, 23878376, 21702994
- SLC6A3: PMID 21298009, 23079638, 23436987, 24269640, 23979605, 24709857
- SLC7A1: PMID 20131912, 23408397, 22924173, 21757020, 23973438, 21398499
- SLC7A5: PMID 24671056, 24671056, 19890975, 22185814, 22185814, 23011060
- SLC7A7: PMID 24142711, 22007000, 24599290, 24052624, 24726839, 23747718
- SOD1: PMID 20864475, 22326391, 24887207, 20385392, 20461826, 24687296
- STAT3: PMID 22057270, 23935514, 24901243, 20554759, 21508089
- TACR2: PMID 22825779, 20200004, 24597855, 24640555, 23826113
- TAF8: PMID 24603707, 24655288, 21622032, 21383907, 21383907, 24872582
- TAS2R62P: PMID 21707047, 23155369, 23735899, 23583593, 21501661, 21501661
- TLK2: PMID 21741667, 20817314, 22379109, 23053972, 21236345
- TLR3: PMID 21288575, 22991530, 22991530, 23964588, 24634233, 24634233
- TNF: PMID 20499382, 24691782, 22745686, 21239536, 20388826, 20624298
- TP53: PMID 22791294, 22160079, 24417973, 24098154, 19802006, 23000483
- TPM3 (tropomyosin 3): PMID 24342753, 24269640, 20865057, 20865057, 24142110, 20952580
- TRAPPC9: PMID 23211060, 22571601, 23505546, 21757714, 23123043, 20433081
- TRIM63 (tripartite motif containing 63): PMID 23640273, 23757407, 24124592, 22745686, 23835954, 20388826
- TSC1: PMID 20149264, 22939869, 23799055, 22057270, 23761130, 20164180
- TYRP1: PMID 20581204, 23611722, 23973438, 24567507, 21291857
- UBE2K: PMID 20082419, 24863065, 24418875, 22249105, 23740247
- ULK1: PMID 22354780, 21795849, 22781751, 22785534, 24180497, 24438646
- USO1: PMID 20837704, 21856846, 23625845, 24142256, 21944974, 22833157
- WDTC1: PMID 20697932, 24753602, 20146278, 20146402, 21278381, 24041685
- ZRSR2: PMID 24016666, 22354780, 21196241, 20304764, 22700768, 21812961

Compound: L-leucine
